chorioretinal atrophy
Homo sapiens, Harmonizome dataset HPO Gene-Disease Associations

Atrophy of the choroid and retinal layers of the fundus. (Human Phenotype Ontology, HP_0000533)

Link: http://compbio.charite.de/hpoweb/showterm?id=HP:0000533
Set type: phenotype
Association: gene-phenotype associations by mapping disease genes to disease phenotypes
Measurement: association by data aggregation

Genes (11):
CRB1, CRX, FSCN2, JAG1, NRL, OAT, PAX2, SAG, SLC25A15, TEAD1, VCAN
